# PMC5542661 F1

Organism: Homo sapiens
Source: Enrichr library PFOCR Pathways 2023
Set type: genes read from a pathway figure of a published paper
Resource: https://pfocr.wikipathways.org/

Genes (22):
1700025G04RIK ADARB1 ANXA3 C1orf21 CISH DUSP19 DYRK2 EBNA1BP2 HRAS JSRP1 MAP4K5 MTMR14 PFKM QRICH1 RAP1A RB1CC1 RGS12 SIAH1 TESK1 TMEM185A TMEM185B UNK

Study: PMC5542661
